Pathway: Pexophagy
Species: Rattus norvegicus
Database: Reactome, Enrichment Map gene sets
Identifier: R-RNO-9664873.1
Note: members projected from human orthologs

Genes (10):
Atm, Map1lc3b, Nbr1, Pex5, Rps27a, Sqstm1, Ubb, Ubbl1, Ubc, Usp30
